N6-methyladenosine-containing RNA reader activity
Schizosaccharomyces pombe, Gene Ontology annotations

A protein adaptor that recognizes and binds an RNA molecule modified by N6-methyladenosine (m6A), a modification present at internal sites of mRNAs and some non-coding RNAs.

Identifier: GO:1990247
Parent terms: is a protein-RNA adaptor activity
Aspect: molecular function
Evidence codes: IBA biological aspect of ancestor

Genes annotated directly (1):
- mmi1 (YTH family RNA-binding protein Mmi1): enables, IBA
